GO term: UDP-glucuronate decarboxylase activity
Species: Mus musculus
Database: Gene Ontology annotations
Description: Catalysis of the reaction: H+ + UDP-alpha-D-glucuronate = CO2 + UDP-alpha-D-xylose.
Identifier: GO:0048040
Synonyms: UDP-glucuronic acid decarboxylase activity
Parent terms: is a carboxy-lyase activity
Aspect: molecular function
Evidence codes: IBA biological aspect of ancestor; IEA electronic annotation; ISO sequence orthology; ISS sequence or structural similarity

Genes annotated directly (1):
- Uxs1 (UDP-glucuronate decarboxylase 1): enables, IEA; ISS; IBA; ISO; 3 more
